Organism: Homo sapiens
Source: Enrichr library Rare Diseases AutoRIF Gene Lists
Set type: genes associated with a disease
Resource: https://amp.pharm.mssm.edu/geneshot/

Genes (83):
ABCC2, ABCC3, ABCG5, ABCG8, ACR, ADM, AHR, AIP, AKR1C2, AMPH, ARC, ASIC3, AVP, BAD, BDNF, BID, CA2, CA3, CACNA1F, CAD, CAPS, CAV1, CAV2, CBS, CD163,
CD4, CELF4, CERKL, CFP, CNR1, CRH, CRP, CYP17A1, DDT, DPT, ECD, EMD, F3, FRY, GIP, HNF4A, HP, HSD3B2, LAT, MARCO, MME, MSC, MSN, NCOA3, NMS,
NODAL, NRG3, NUBP1, OMD, OTC, PAH, PALLD, PIP, POLE, POMC, POU5F1, PPARG, PRKN, REN, RRH, SHANK3, SLC10A2, SLC22A2, SLC22A6, SLC25A15, SLC67A1, SLCO1B1, SLCO3A1, SRI, STAM,
TCF3, TG, TNFSF15, TRPV1, TTC3, UBE2E1, UGT1A1, WRN

Gene list: Organic mood syndrome
